keratan sulfate proteoglycan metabolic process
Homo sapiens, Gene Ontology annotations

The chemical reactions and pathways involving keratan sulfate proteoglycans, which consist of a core protein linked to a keratan sulfate glycosaminoglycan. The keratan sulfate chain is composed of the repeating disaccharide unit beta-(1,4)-N-acetyl-D-glucosamine-beta-(1,3)-galactose, both of which can be sulfated.

Identifier: GO:0042339
Synonyms: keratan sulfate metabolism; keratan sulphate metabolic process; keratan sulphate metabolism
Parent terms: is a proteoglycan metabolic process
Child terms with annotated genes: keratan sulfate proteoglycan biosynthetic process (16); keratan sulfate proteoglycan catabolic process (2)
Aspect: biological process
Evidence codes: IBA biological aspect of ancestor

Genes annotated directly (1):
- CHST1 (carbohydrate sulfotransferase 1): involved in, IBA

Further genes annotated to more specific terms (17):
B3GNT2 B3GNT3 B3GNT4 B3GNT7 B4GALT4 B4GAT1 CHST2 CHST3 CHST5 CHST6 GLB1 GNS ST3GAL1 ST3GAL2 ST3GAL3 ST3GAL4 ST3GAL6
